MP_ABNORMAL_MEROCRINE_GLAND_MORPHOLOGY
Mus musculus, MSigDB 2026.2.Mm, Mammalian Phenotype Ontology

any structural anomaly of any exocrine gland whose secretions are excreted via exocytosis from secretory cells into an epithelial-walled duct or ducts and thence onto a bodily surface or into the lumen; the gland releases its product and no part of the gland is lost or damaged

Exact source: MP:0013544

Members (90):
- Aldh1a3 (aldehyde dehydrogenase family 1, subfamily A3)
- Atl1 (atlastin GTPase 1)
- Bhlha15 (basic helix-loop-helix family, member a15)
- Bmerb1 (bMERB domain containing 1)
- Bmp6 (bone morphogenetic protein 6)
- Btbd7 (BTB domain containing 7)
- Cadps2 (Ca2+-dependent activator protein for secretion 2)
- Ccr7 (C-C motif chemokine receptor 7)
- Cftr (CF transmembrane conductance regulator)
- Chtop (chromatin target of PRMT1)
- Coro1c (coronin, actin binding protein 1C)
- Crim1 (cysteine rich transmembrane BMP regulator 1)
- Ctnnb1 (catenin beta 1)
- Cyp19a1 (cytochrome P450, family 19, subfamily a, polypeptide 1)
- Dcn (decorin)
- Drg1 (developmentally regulated GTP binding protein 1)
- E2f1 (E2F transcription factor 1)
- Ece1 (endothelin converting enzyme 1)
- Eda (ectodysplasin-A)
- Edar (ectodysplasin-A receptor)
- Edn1 (endothelin 1)
- Ednra (endothelin receptor type A)
- Egfr (epidermal growth factor receptor)
- En1 (engrailed 1)
- Fam20c (FAM20C, golgi associated secretory pathway kinase)
- Fas (Fas cell surface death receptor)
- Fasl (Fas ligand)
- Fgf10 (fibroblast growth factor 10)
- Fgfr2 (fibroblast growth factor receptor 2)
- Fign (fidgetin)
- Gas2l2 (growth arrest-specific 2 like 2)
- Gli3 (GLI-Kruppel family member GLI3)
- Gnptab (N-acetylglucosamine-1-phosphate transferase, alpha and beta subunits)
- Hs3st3a1 (heparan sulfate (glucosamine) 3-O-sulfotransferase 3A1)
- Hs3st3b1 (heparan sulfate (glucosamine) 3-O-sulfotransferase 3B1)
- Hycc1 (hyccin PI4KA lipid kinase complex subunit 1)
- Il2 (interleukin 2)
- Il2ra (interleukin 2 receptor, alpha chain)
- Kcnn4 (potassium intermediate/small conductance calcium-activated channel, subfamily N, member 4)
- Lat (linker for activation of T cells)
- Lmna (lamin A)
- Macroh2a2 (macroH2A.2 histone)
- Map3k14 (mitogen-activated protein kinase kinase kinase 14)
- Marveld2 (MARVEL (membrane-associating) domain containing 2)
- Mitf (melanogenesis associated transcription factor)
- Mmp14 (matrix metallopeptidase 14 (membrane-inserted))
- Morc2a (microrchidia 2A)
- Mpl (Mpl proto-oncogene, thrombopoietin receptor)
- Muc19 (mucin 19)
- Nfib (nuclear factor I/B)
- Nkx2-3 (NK2 homeobox 3)
- Nkx3-1 (NK3 homeobox 1)
- Ocln (occludin)
- Otx1 (orthodenticle homeobox 1)
- Pax6 (paired box 6)
- Peli1 (pellino 1)
- Per2 (period circadian clock 2)
- Pgbd5 (piggyBac transposable element derived 5)
- Pgm3 (phosphoglucomutase 3)
- Phrf1 (PHD and ring finger domains 1)
- Pitx1 (paired-like homeodomain transcription factor 1)
- Polb (polymerase (DNA directed), beta)
- Prdm16 (PR domain containing 16)
- Prlr (prolactin receptor)
- Psph (phosphoserine phosphatase)
- Ptpn22 (protein tyrosine phosphatase, non-receptor type 22 (lymphoid))
- Rab27a (RAB27A, member RAS oncogene family)
- Rarg (retinoic acid receptor, gamma)
- Ret (ret proto-oncogene)
- Rpgrip1l (Rpgrip1-like)
- Rrm2b (ribonucleotide reductase M2 B (TP53 inducible))
- Rxra (retinoid X receptor alpha)
- Satb2 (special AT-rich sequence binding protein 2)
- Sec23b (SEC23 homolog B, COPII coat complex component)
- Sh3pxd2a (SH3 and PX domains 2A)
- Shh (sonic hedgehog signaling molecule)
- Sirt1 (sirtuin 1)
- Six1 (sine oculis-related homeobox 1)
- Socs2 (suppressor of cytokine signaling 2)
- Sox2 (SRY (sex determining region Y)-box 2)
- Tfcp2l1 (transcription factor CP2-like 1)
- Tk1 (thymidine kinase 1)
- Tomm6 (translocase of outer mitochondrial membrane 6)
- Top3b (topoisomerase (DNA) III beta)
- Traf3ip2 (TRAF3 interacting protein 2)
- Traf6 (TNF receptor-associated factor 6)
- Trp63 (transformation related protein 63)
- Twsg1 (twisted gastrulation BMP signaling modulator 1)
- Unk (unkempt family zinc finger)
- Vsx2 (visual system homeobox 2)
